Organism: Homo sapiens
Source: miEAA, NPInter mature

microRNAs (1):
- hsa-miR-338-3p

microRNA set: NONHSAG052074
